Gene set: DZIP1
Species: Homo sapiens
Database: Harmonizome dataset Pathway Commons Protein-Protein Interactions
Description: DAZ interacting zinc finger protein 1.  (NCBI Entrez Gene Database, 22873)
Link: http://www.ncbi.nlm.nih.gov/gene/22873
Set type: interacting protein
Association: protein-protein associations from low-throughput or high-throughput protein-protein interaction data
Measurement: association by data aggregation

Genes (10):
DAZ1, DAZ4, NPM1, OPTN, PPP2CA, PPP2R5A, PPP2R5B, PPP2R5C, PPP2R5D, PPP2R5E
